Gene set: BEWO
Species: Homo sapiens
Database: Enrichr library ARCHS4 Cell-lines
Set type: genes most highly and specifically expressed in a cell line or tissue across uniformly processed public RNA-seq samples
Resource: http://amp.pharm.mssm.edu/archs4

Genes (2394):
STK10, KRT79, TP53TG3E, MRGPRX3, ERVFRD-1, AXIN2, NCR1, CTSV, CDIPTOSP, CEBPB, FIGNL2, RPS26P21, HERPUD1, SRP68P3, TSPAN9, EIF2B2, EPHB3, SCHIP1, HMGB3P4, KIF3C, STARD8, JPH3, KLRG2, TMT1A, RLN3,
RYR1, KLHL29, EDEM1, C1QL3, PNMA8B, PGBD3, SLC38A3, EIF4A2P1, EIF4G2, NKX6-3, GGTLC5P, COX6B1P6, VKORC1L1, DDX3Y, SOWAHD, POTEKP, PDIA3P1, ASS1P12, SMAGP, ZNF738, ZNF93, PTH1R, PIK3R5, HMGCS2, LBP,
ST6GALNAC2, OTX2, TRIM60, PRSS46P, KRT18P1, CDK5R2, AP1M2, TEKT2, INA, CTAGE3P, GUCY2D, DAG1, CERS5, NFYB, NF1P4, OTULINL, BEX2, CYP11A1, CHRM1, DNAJC3, PLEKHG3, PIGY, IL1R2, TANC2, XKRX,
OR52K3P, OR11M1P, ADGRE2, HLA-DPB1, PKIB, PPM1N, SLC6A21P, MED15P6, DDX59, SALL3, PXDC1, RPSA2, HUNK, MBL3P, ZNF880, ADAMTSL4, CAMSAP2, MMP15, BAGE5, NTF4, PRSS8, ANKRD20A19P, NRN1L, TBX20, AKAP4,
FXYD3, CCNP, CYP4F27P, UBE2F, CEMP1, ZBTB10, SEPTIN14P2, GABRA3, KLHL40, EPAS1, PPM1B, PRSS50, ASPHD2, IGHV1-45, MXD1, SLC6A15, RRBP1, PLEKHF1, PDIA3P2, CYCSP6, BRI3BPP1, RAB43P1, MAN2A1, SMIM10L2B, ZNF807P,
LAMC2, TRIM75, MCRIP2P1, ZNF695, SLC7A10, ACSBG2, FOSL2, HLA-DPA1, GCH1, PTGES, PRAMEF19, SH2D3A, FGFR1, N4BP3, ATP7B, UBALD2, FOLR1, EIF4EBP3, OCSTAMP, TBL1Y, ZNF28, CPNE5, ATG9B, ASAP3, TSGA10IP,
GABRG2, ATP5MC1P1, MED15P7, OPTC, PHB1P4, SYDE1, YBX2, EAF1, NOBOX, TNFRSF8, MAN1A2, ZSCAN1, ENPP7P7, CNOT6, TRIM43, ISM2, CERT1, KRT38, CPM, LMO1, IGHVII-44-2, DMRTA2, PRAP1, SWAP70, PNKDP1,
S100Z, CASP14, CYB5R1, TDRP, CDH5, EXPH5, GPR78, SRP72P1, EMILIN2, MS4A15, GRM4, LRRC63, GREM2, PXN, IGHV1-46, PGF, NDUFAF4P3, RNF212B, FOXO4, KCNK1, SLC28A2, ARMCX2, WLS, ADAMTS1, JAM3,
SPATA3, NFE2L3, ACTG1P10, RNF128, SYNE2, POTEM, KANK4, RGS16, OR4F16, CCDC141, ARHGAP40, OR2A1, TSKS, ATP5PBP3, IL10RB, CALB2, IGHVII-46-1, IGLJCOR18, SPAM1, CLDN23, PKHD1, GNRH2, PITPNM2, DLG5, FMNL2,
RNF144A, BMS1P13, VTCN1, ZFY, ALG1L5P, PSAPL1, HSPA8P14, SEPTIN7P8, SLC2A1, WIPI1, B3GNT5, GDF15, HOMER2P1, BTBD16, ARHGAP8, OR7E117P, TRIM64B, SLC12A3, AKAP14, GAST, MMP14, HAVCR1, ALPG, MUC3A, STAG3,
IL10RA, ZNF611, JADE2, ITGA5, KIF12, FMN1, HSPA5, CDC37P1, TRBV20OR9-2, RBBP8NL, COL27A1, REEP1, PLEK2, ZNF670, PLEKHG6, ERVV-2, PLCD4, CRTC3, NLRP2, ZC3H11B, RPS6KA5, SLTM, ITGB4, ANOS2P, LRCOL1,
UNC93B4, LGALS13, PROSER1, DUOXA1, PIP5K1C, JMY, ZNF765, TGFBR3, GSTA3, CERS3, ACTN2, TFRC, ERBB3, ZNF845, ECE2, ALPL, BNIP3P17, MED15P4, EOMES, SEPTIN14P8, MT1P1, SYT17, MAGED4B, TGM6, PIWIL3,
FOXR1, HPDL, RPS27P29, CAPN11, ABHD5, HSPB8, TBC1D10A, NNAT, S1PR2, MAGED4, RASSF3, BOD1P1, ITGA2B, RPSAP71, FLVCR2, ZNF761, RPL31P59, ANO10, GPLD1, OR7E91P, CPLX3, MUC4, CHST8, ALDH3B2, FSTL3,
SLC6A3, GNE, RELT, CLIP1, LMNTD1, CALR, ATP2C2, NKD2, SPINK4, IGHV3-74, XIAP, ZNF625-ZNF20, CCL25, PRDM6, HMGN2P18, ENG, RPS20P14, FRG1KP, ALG1L2, ASMT, ZAN, HERC2P10, DNAAF11, PCDHA11, KLHL5,
LAMB1, CMKLR2, CSNK2A2, PRRG2, IGKC, TRIM6, EVI5L, AKR1E2, TENM3, PSG8, OR8G3, RAB23, GATA3, RDH13, ARL5C, MXRA8, CGB8, SMIM17, ST6GALNAC1, GCN1, SNX18P2, SLC44A2, PLA2G10, NBPF6, COLQ,
SIL1, ZNF423, IL27, RPL21P13, RPS3AP26, LRRC8D, PLPPR3, CTSLP6, S100A9, GLDN, STIMATE-MUSTN1, TPTE, POLR3B, THEM5, MUC5B, SCNN1G, SLC6A4, HSD17B1, BPIFA4P, MT1DP, CRIP1, BEAN1, KRT23, ZNF724, OR7E83P,
CLDN4, MORN3, C11orf16, EIF1AY, L2HGDH, AMOTL2, ZNF727, ACAN, KAT14, VN1R81P, SIDT2, C2CD4D, LHX5, DCST2, TRIM9, RFPL4A, SLC45A4, KRT16P1, NF1P10, ARHGEF35, OR8S1, SCML2P1, CD55, CXCR5, ITIH4,
CYP17A1, PCDHGC4, VN1R84P, H3P16, CCDC126, ALAS1, ZDHHC5, MYLK3, PCMTD1P3, ZNF816-ZNF321P, CREB3L2, SLC1A7, FRMD7, ECHDC3, DDX11L9, P2RY12, ZNF750, STRA6, MAPK4, MEIOSIN, WNT1, TMEM82, WASH4P, TIGAR, C5AR1,
ENO1P1, RBM47, ADAMTS7, RCN1, ANKFN1, UBE2F-SCLY, XKR8, TAP1, IL31RA, CTNNA1, ZBED1, CSH1, FRG2B, SNX18, CCKBR, DENND2A, GFRA3, CSF2RA, LGALS12, ELK2BP, AGXT, RAB6C-AS1, TMCC3, AMT, PYY2,
RPGRIP1, CD99P1, CATSPERT, ST3GAL4, NYAP1, MGAT5B, OR2A9P, KRT24, LTK, ANKRD24, TMBIM7P, ZNF878, SLC6A18, ERBB2, FAM13A, TMEM139, TMED9, RHOXF1P3, CORO6, CYP26A1, RPS20P22, BTBD8, FES, GH2, DGKZ,
KIF2A, GABRB3, CDH1, ZNRF2P2, OR7E2P, SLC27A6, SLC31A1, FABP7, HCAR2, MYO7B, SDC1, ANKRD33B, SLC5A10, DUSP29, SLC5A6, ARRDC3, SOX13, OR7E99P, PTPN3, GOLT1A, SH2D7, ZNF57, AMZ1, MAN1C1, NRN1,
ZNF280A, ZNF439, SOHLH2, NF1P11, TACC2, CEP85L, PPP1R36, C1QTNF6, WNT10B, EFS, ICOSLG, FAM86LP, RPL39P34, FAM8A6P, CEMIP2, UCP1, PDLIM2, SRMS, APOBEC2, SLC7A2, ZNF823, ACOT6, AK7, HYAL4, CDK19,
GAREM1, KIRREL2, CYS1, MUCL1, NPIPA3, ANAPC1P1, GARIN4, ALDH7A1, TRPV4, CYP19A1, USP43, XCL1, ATP2B3, RAPGEF1, OR7E12P, TCHHL1, COL17A1, TAS1R1, PLEKHG1, ZNF257, IFI30, CSAG3, KRTCAP3, CTSLP8, SH2B2,
ZBTB34, TEAD1, DDB1, TAF13, KISS1R, CTSE, MT4, ZNF816, FOXG1, LAMA1, SPINT1, ARMCX7P, AHRR, CTAGE8, DCP1A, LGR4, NBPF4, TTC7B, LIN28B, RAX, CKMT1B, PDIA4, PEG3, MYL11, KDM5D,
CCBE1, FAM156B, ZNF366, PCDHA2, TEX35, TCL1B, L1TD1, TBC1D28, SYNPO, SDAD1P1, MAP7, FUT3, OR10A3, DEF6, PARVA, PCDHB2, KLF15, CIART, OR52N4, SLC28A3, PREX1, RFPL3S, RANP1, KHDC1P1, UNC5CL,
DHX9P1, NEDD9, OLR1, PRPH2, GM2A, ARHGAP42P2, CHSY1, CEBPA, HES2, ENPP7P14, PLAAT4, KATNBL1, CCNB1, CTBP2P8, CRB3, CLEC4G, CTSLP4, OR7E1P, MGST3, TCERG1L, B3GNTL1P1, PLAAT3, SKP2, CEP295NL, FAM43A,
ZBED1P1, GLDC, CGB2, PLIN2, NAV2, SDK1, CDK17, ANTXRL, DRC12, BNIP3P29, HLA-DMB, CLEC2L, CASQ1, KRT19, PTPRE, CD207, SNX10, TNFAIP6, POTEG, GALNT13, TGM7, GCNT1, CILK1, ZNF726, MT1F,
GRAMD2A, GUCA2A, RAB8B, KIF26A, GCM1, ACTA1, LRRC15, MRC1, RHOXF1P1, UBA52P8, CARD18, CDC42BPG, NT5CP1, FZD10, NKX6-1, SLX1B, MOB3B, CHRM3, NR2E1, IRX2, UBE2QL1, ZNF840P, GPC2, THPO, SETP12,
FER1L4, ADGRG1, DHRS9, DEPDC1B, GPR32, RPL5P7, SSX5, MMP19, CHCHD4P3, NR6A1, AKAP17BP, HAUS6P2, GOLGA6L1, FGFR2, FOXJ3, FBP2, YY1AP1, KIF25, PPY2P, MRPL48P1, ADGRA1, DPPA3, CORO2A, MAGEA2, FAM163A,
FAM47E-STBD1, KIAA1217, KLF18, OPN1MW, EQTN, ADAM8, ZNF492, DOCK9, CYFIP2, IRX4, SIPA1L1, UPK2, NLRP11, BMS1P8, KHDC1L, GAPDHP1, ZC2HC1C, PPP1R3B, LGI4, A4GALT, TWF1P1, DPPA3P2, RASSF8, B4GALNT3, IL2RB,
MRGPRE, UBASH3B, ADCY10, SP6, SNRPCP11, GAPDHP41, IQSEC1, LUZP6, NUTM2F, TJP3, FSD1, ERVW-1, NDUFB4P11, GSKIP, METTL21C, STK25P1, AMY1B, ELMO1, GRAMD4P2, ZNF99, PDLIM1P1, MYL3, HSH2D, HMGB3, RXFP1,
POU5F1P6, AKR1B10, TSPEAR, CLMP, CD9, HMGCR, MGAT4A, FAM86FP, IGHVIII-44, RPL23AP10, FLNB, NR4A1, CYB5R2, PDZD2, ZFYVE26, SPARCL1, CDK2, OR7E136P, HACL1, DNM1L, POTEH, ACVR2B, ST8SIA4, ZNF177, RNASE1,
CYP26B1, RPL23AP93, NLRP9, TAC4, APOA2, PFN1P6, DNMT3B, FGF18, RPS6P2, CMTM8, KRT18P43, LGALS14, GJA5, SACK1B, PAIP2B, NXPH3, GRIP1, NUCB2, FOXO6, CACNA1I, MAP1LC3C, GJC2, GAL3ST4, NOCT, ARSDP1,
AADACL4, SLC1A3, ACP5, KRT3, NPIPA2, EPS8L1, DRC1, BNIP3P27, DDIT4L, PLIN4, MFSD6L, CLEC4F, P2RY6, TULP2, TOM1, RGPD1, CGB3, AQP8, LONRF1, FOXL2, GGT2P, IRGM, TRIM60P18, ST3GAL6, IGSF9B,
HS3ST3B1, TOB2, URAD, AKNAD1, USP9Y, LRRC37A7P, GGT8P, CCR3, SHCBP1, GPR32P1, CDK7, UQCRBP2, GHRH, SIAH1, TBC1D26, KSR1, PSG5, SMPDL3A, FOSB, LRRC37A12P, GRHL1, ZNF321P, DPF3, PPP2R3A, PDLIM1P4,
CCDC144CP, DPRX, HSPD1P6, TLE6, DPEP3, NLRP2B, OR5E1P, ANKRD30BP3, FAM78A, EFNA4, EPO, IMPA2, OLA1P1, ZCCHC8, CDRT15P1, APOC1P1, GTF2IP5, OR6B3, KCNS1, COG6, ZNF440, LCN9, SLC13A3, TPD52L3, RAB15,
SLC52A1, OR8A1, NKAIN2, ALG1L8P, FTLP12, BLNK, LRRC3, RAB11A, CBX1P3, ZNF556, PRKCH, DSE, PDE4DIP, RPL39P36, ALX3, PRSS45P, HMGN1P6, ZIC1, TMED7-TICAM2, CLEC2A, GRIN2D, ZDBF2, ACTG2, TRPV2, TSPAN12,
HSPBAP1, SH3TC2, GPT2, TRIM43B, KRABD1, FURIN, RPS20P33, INO80B-WBP1, CXCR6, MYEOV, CBLB, MCIDAS, STAB2, CIDEA, MUPP, CRYBA2, SHANK2, ARHGAP30, CALHM2, ZNF597, NT5CP2, RFX8, CMTM3, CARD17P, RPL23AP1,
CSF2RB, FNDC9, CIB4, ISCA1P1, OVCH2, NANOGP7, SRP19, ZNF525, LAMTOR3P2, SPNS3, PCDHA12, VN1R82P, ALOX5, SELENOV, SLC30A1, BHMT2, PTCHD4, KLHL30, NOS3, ZNF511-PRAP1, PRKAG2, KLRF2, HMGN2P40, ZNF813, ASB2,
ROPN1B, CATSPERQ, NUP133, ANTXRLP1, CMAHP, DNASE1L3, OR2A20P, ZNF334, GRK7, ATP6V1B1, KIF26B, PXT1, CEP85, GRK3, FABP5P2, SERPING1, PRSS44P, HCG4P3, LRRC32, NUPR1, PCDHA14, P2RY4, CRYGN, RPS20P35, TET1P1,
NDUFA3P4, USP41P, DAPK1, GPR31, CAB39L, NHERF4, PLA2G2F, CYP1A1, QSOX1, DUSP13B, FLVCR1, NF1P7, AQP2, SEPTIN14, ADRA2B, DUX4L9, SLC25A6P5, TRPC2, PSCA, OSTCP6, EDDM3A, OR7E110P, NAGK, MIOXP1, RPL7AP69,
ENPP7P8, SLC7A4, RNF103-CHMP3, LGALS3, TMED10, PCDHB11, CHODL, NKAIN4, WNT11, CTH, PRR9, LYPD3, GTSF1, IGHV3-47, UNC93B6, SELENOK, ENPEP, PSG4, SLC49A4, ERVV-1, PCDHA13, P3H2, SRRM3, SLC37A3, ANXA8,
KCNE3, TUFT1, TIMP4, ARL6IP5, KRTAP5-11, PPARG, ZNF860, WFS1, CSF3R, RNF135, WWC1, FBP2P1, GBX2, KRT7, HAVCR2, PLAC1, TMEM92, PHC1, CD27, ETV4, IGFL2, KCNH5, NPPB, NPIPB9, SH3TC1,
SFRP1, AKAP5, BRAF, PAK1, HLA-P, MARCHF10, PCDHB8, FOLR2, LRRC14B, SARDH, APBB1IP, SLC22A11, NDUFB4P5, GGT3P, ABHD6, PLS1, AK4P3, CCL27, TNNI3, SNX18P4, DTX4, HLA-DMA, YPEL4, CACNA1S, ACCSL,
TFEB, PKD1L2, SLC29A1, NSUN7, MT1B, ECEL1P2, RGPD2, CYGB, PCTP, ZC3H11A, SALL4, FCF1P6, DPEP1, RPL23AP20, NYX, CBLC, EFNA3, TMED2, POU2F1, GFPT1, ZDHHC20P1, GAB1, ZNF778, IGSF9, SPDYE2B,
LRRFIP1, FOS, GCSH, SNX27, SOWAHB, MAGEA11, CAPN14, CDH18, FANCD2P2, KRT18P55, MAP3K8, STOML3, PNLIPRP2, GEMIN8P4, CMIP, CYP8B1, PCDHA3, ZFP36L1, CEACAMP10, UTY, RASGRF1, ONECUT1, UNC45B, SLC19A3, PRAMEF2,
MAGED1, CCNO, MOG, ENPP7P4, CLDN19, MTND4LP14, GADD45G, TMEM31, PRKAG3, TET3, MICALL1, CRYBA1, RIN3, MTARC1, RELL1, ELOVL6, FRRS1, ADCY1, SIRPB2, WIPF1, TAFA4, CDC42P3, RPN1, PBX4, GCSHP5,
RAD51, POU3F3, DENND1A, SEC14L4, NR5A1, RAB20, TSNAX-DISC1, CEP68, ZNF763, RPS12P31, TTC23L, STRA8, RGS8, NPIPB6, ZNF528, BAX, PHC1P1, CCDC13, ALOXE3, AJAP1, MIOX, CRIPTOP7, ELOVL3, STRCP1, ENDOU,
COX4I2, KCNC2, OR4F29, WDR89, CKM, FAM90A28P, RAB6C, BRDT, TMEM39A, TPM3P6, ELOBP2, CTF1, USHBP1, TRPM6, TET1, PHLPP1, CCDC150P1, GLYAT, GRAMD2B, E2F8, PRKCZ, SQSTM1, OVOL2, KRT16P3, CHADL,
BNIP3P33, GOLGA8G, NECTIN4, ADM2, HMGB3P31, RPSAP62, ANKRD55, SPNS2, PCDHB13, TCF7L2, DUXAP1, B3GNT3, SGK1, INSR, HLA-DRB6, ZNF354A, PDE4DIPP1, ZNF341, PTGDS, TNXA, PRRC1, KCNK12, PLBD1, RPL29P33, ZNF833P,
YWHABP1, MPP7, CLEC7A, MYOZ1, SBSN, UBXN10, NOSTRIN, FAT2, ARHGEF34P, MGAT3, IL21R, ATP6V1C2, TAF5L, COL9A3, PDSS1P2, EBF2, DNAJC19P5, TPM4, HERC2P4, PADI2, TPTE2P4, ZNF29P, CHN2, OPN1SW, ATP1B3,
VSX2, KRT18P54, ADGRG7, ST6GAL1, SERTAD4, PAK6, NR4A3, RPL7AP10, CALML3, SAA1, ZNF77, CSHL1, OR7E145P, SLC22A31, SLC22A16, SEPTIN3, RASL12, SLC2A3, NCF4, MAGEA6, MYO7A, RNF2P1, MRGPRX2, KRTAP16-1, NANOS2,
TNFAIP2, LEP, SBK1, KRT14, ST3GAL1, SYT8, FADS3, GCNT2P1, OR2C1, GPR87, AGMO, SCT, SERPINB9, ABCG2, THRSP, CCL17, SMTNL2, CLXN, MYO18B, C1QA, SH3BP5, MOCS1P1, ZNF662, GOLGA5P1, DLGAP2,
SP8, CRYAB, PDCL3P5, TEX19, ZNF468, CARD11, RPL7AP7, RFLNB, SGCA, GH1, MMP2, CDK3, LGMN, TNNT3, OR1F1, DLX3, MAML3, ADGRF4, NMNAT2, TRABD2A, PRB3, HK2, PSG9, GPR146, XBP1P1,
DHTKD1, TP53TG3C, ZNF836, ATP2B4, NUS1, EFCAB8, SEC24D, MMP12, BSPRY, SMARCA2, NCF1B, TFAP2C, HNRNPA1P33, CACNG6, STBD1, ZNF300P1, RRN3P2, SLC40A1, PRKY, OLFM4, JADE3, PCDHB6, SULT1A2, TNFRSF1B, ANO2,
SHROOM4, YIPF6, APOBR, IGSF3, PCDHGB7, TPPP3, CFAP57, COL26A1, PTPRF, EXOC3L1, FAM187B2P, GNAI1, CTNNB1, OR7E157P, PRSS42P, HTR2A, MTUS1, ERICH5, SKIDA1, HIC2, DNALI1, NOTCH3, CA2, CAPN6, RERG,
CCN6, BTD, ERN1, KRT18P41, RASGRF2, MSX2, DLST, KCNS3, MANF, RAB40AL, HNRNPA1P10, XAGE3, CDRT15L2, OR1F2P, SSX4, LCP1, COBLL1, TMSB4Y, BASP1, CGB7, GREB1L, DRD5P1, ZNF682, HUS1B, CCR7,
ZNF835, SYN2, ENPP5, GAS2L1P2, ADAM19, KRT16P2, GRHL3, TUBA3E, VPS25P1, CANX, HSPB9, LMO2, DDX4, TRHDE, TREML2, CFAP263, SLC31A2, EIF3C, COL4A2, OVGP1, IL36RN, TPM1, RPL23AP60, RPL23AP88, KIF28P,
GDPD2, SLC6A19, RPS9P1, OR2A7, CGB5, AFF1, CGN, PEX19, ADCK2, GSTA9P, GBP2, RPS24P12, BCAS1, PGPEP1L, GTF2IRD2P1, FBLN1, RPS3AP54, GOLGA2P8, BEX5, SPIN1, SDC4, STRC, PHOSPHO1, TRIML1, VSIR,
ACMSD, NBPF20, RLBP1, RPSA, FRG2, PCDHB4, SH3PXD2B, GOLGA7B, NEK2P4, NPBWR2, SUN3, IQGAP1, PNCK, PLPP7, OBSL1, SLC6A2, TRIM71, KRTAP10-6, FAM86MP, ATP1A4, KDF1, EBI3, RPL34P33, ESRRG, RCN1P1,
NBPF10, RNF223, ZNF292, BMS1P3, TRIM34, CBLN1, FA2H, LYPD5, TRPM2, RPSAP51, ITLN1, IP6K3, LRRN1, CCND3, SLC9A1, TPM3P9, TCF15, AVPI1, TFF1, TCAF2P1, FAR2P4, SLA, EIF4E1B, PCDHA7, ZSCAN31,
TOMM20P4, NLRP4, SNX2, COL12A1, SMPDL3B, B4GALT1, ARHGAP10, OR5AU1, EIF2AK3, ABLIM2, HKDC1, MTATP6P26, TDRD1, ZNF600, RAB17, ADIPOR1, ADGRG3, ERLN, OSBPL11, ELL, RAB25, FAM90A1, C8G, PPY, RPL23AP24,
OPN3, CST6, RREB1, SLN, CCDC33, TBC1D3P5, PLXNA2, ARHGEF33, UBQLNL, PDCD6, AHCYL1, TNFRSF10C, AMD1P3, BNIP3P10, MRPS18AP1, CNIH2, FGD3, CDS1, TAF1B, NBPF13P, HLA-DRB2, ZFP3, DRD2, SLC2A3P1, RPL7AP64,
LY6G6C, DPPA2, TYRO3, CYRIA, MROH3P, NWD1, RAPH1, OSTF1, MYCL, PHYHIP, CTSLP1, ANKRD65, ADA, IGSF8, TRPM1, RASAL2, HSPA2, PCDHB3, TRIL, BTBD10, COL23A1, MFSD2A, SLC35E1P1, CLCA2, GNA12,
MYO10, DNMT3L, SLC8A3, CRYBG2, HEY1, MSMB, GOLGA5, IGFL3, RPL23AP92, CCDC187, RPS3AP24, SLC38A9, FAM219A, TNFSF10, TIAM1, CCR1, PLEKHA6, CLEC1A, TGM1, SLC2A10, AACSP1, HYOU1, RHOXF1P2, PPM1E, CTSH,
NLRP13, BIN2, IGHVII-40-1, TNFRSF21, NMRK2, HBZ, GAPDH, PROM2, NME2P1, CIMAP1D, TRIML2, OR11H13P, PADI1, MTHFD1L, AAK1, LINGO4, TSSK2, OTOG, MUC6, MFAP5, CLEC4GP1, HAL, GPR143YP, ZP1, LRRC37A11P,
BNIP3P24, MYBPC2, OLFML1, CBX3P9, KMO, KRT18, SHISA5, FLT4, ZFP28, TRAK1, PRSS41, FOXI3, TMPRSS13, MAGEA2B, FRG2EP, INHA, GDPD4, CHMP1B, ITLN2, DUXAP8, GDPD3, MFSD12, SCUBE1, HSD3B1, MBNL3,
IL34, DCP2, ITSN1, NEURL1, CTSL3P, ASCL2, RPS24P14, IL38, ZNF849P, MTND5P1, MED15P1, SOAT1, INSL4, GSTA4, AMY1A, GOLGA4, SPMIP8, PALM3, CDYL2, FAM131A, MUC16, TEX14, ECEL1P1, GALNT8, VN1R67P,
ADGRF2P, SESN1, CSF1R, SLC43A2, EZR, CCSAP, ARR3, FGF21, SLC9C2, CDH12P2, MTA3, TESPA1, ZNF331, GPRC5D, ANKDD1A, NCCRP1, SNAI1, ARSH, PLA2G4F, SIGLEC6, ZNF486, CMPK2, UFC1, SDK2, TPSP2,
IVNS1ABP, ZSCAN18, DLX5, KGD4, MEMO1P1, TFCP2L1, COL4A1, CELA1, ANGPTL2, CDRT15, SLC7A9, POTEE, CD7, TP63, CPVL, FANCE, TTLL10, RPS27L, GUCY1B2, NMRK1, PDZD7, GRAPL, CDHR5, RPL21P133, HSP90B1,
GGTLC2, GRAP, OR7E62P, GABARAPL3, PPP1R15B, CHRM4, PIK3C2A, PADI4, FAM156A, GSTA10P, FAM89A, FAAH2, FXYD4, FTLP14, SPCS2P4, KRT71, FAM90A27P, SLC49A3, RPS24P17, NEK2P2, MYH6, CORO1A, YWHAB, ZCCHC9, MYCN,
SLC15A3, TLX1, IGFL1P1, GLDCP1, IRF6, TGIF1, TDG, SLC16A4, ZIM2, PRSS22, RBM22P5, NPEPPS, RPS3AP15, ANKRD45, NUDT19P5, GOLGA6C, TSPO2, MTND5P29, XYLT1, RCN3, CASTOR1, TRIM6-TRIM34, B4GALT4, LCNL1, OR4F21,
CHRM5, CUBNP3, SEMA4C, SPDYC, NEU2, DSP, PRSS16, GYG2, OR2A42, NOC2LP1, LMAN1L, DEGS2, MTNR1B, PPP2R5A, KRTAP5-1, A2ML1, SLC1A6, APOBEC3H, GGTLC3, VN1R107P, PLB1, SEC24A, MFAP2, NPIPB8, DIPK1C,
PNMA5, PIK3C2B, GXYLT1, PAPOLA, XAGE2, OPRK1, GALNT3, DHFRP1, RPS26P2, CRISPLD2, ZNF730, IGHVIV-44-1, NUAK2, SLC25A24P1, WNT3A, EDARADD, MDM2, CALML5, CASP1P2, PSG3, MKRN6P, NF1P6, KNDC1, AGFG1, COL21A1,
PLAC9, TNNC1, HACL2, PLEKHO2, AKR7A2P1, SMIM5, ATP13A3, DYSF, ZNF256, IRF8, TMED10P1, AIF1L, FOXJ1, CHST4, APOL4, ANGPT4, ELF5, HAND1, GPR132, BIRC7, LPCAT1, SOCS3, CYP2C18, NATD1, URB2,
WBP1LP8, PCDHA5, GASK1A, HOXA1, RGL3, HOPX, MAP3K19, CLCN3P1, MT1A, ITM2BP1, ARL11, RPS26P8, SPANXN5, ZNF677, TMC1, CYCSP10, RYBP, ERRFI1, NAT2, ARID3B, RAB1C, CMYA5, PIGHP1, SRSF9P1, MCHR1,
PIP5KL1, EPB41L3, USP46, SMPD3, DRD5, CSRP1, HEYL, PSORS1C2, TBX3, TACR3, ADM, TREML3P, H3P12, FRMPD2, CXCR2, SLC36A1, TEAD3, KRT9, SBF2, CKMT1A, RCC2P6, KRT74, CGB1, SPDYE4, LIMA1,
DDN, LHFPL6, IL6, LAIR2, CABYR, CCIN, TCEAL7, SYNJ1, DRICH1, HDAC5, OR8Q1P, HMOX1, MYRIP, GNL3LP1, CRISPLD1, TBC1D3P7, CGA, HPSE2, CCDC77, CCDC42, PTPRT, POU2F3, PCDHAC1, DDO, SACK1D,
OR7E11P, FRG2KP, PMEL, SPATA18, ZNF299P, SPMIP9, STRIP2, LRRC8B, SINHCAFP2, OOEP, PDCD5P1, HAPLN3, ARHGEF5, PDIA2, AFAP1L1, PCDHGB4, RPL9P28, PTPRU, DPPA5P4, WFDC11, ATF3, SLC30A2, NLRP7, RPL36P4, GJB2,
PGC, TEKT5, DDX11L5, MAGEA3, ARK2C, REP15, FBLN2, DUX4L32, HTRA4, CLEC11A, PDIA5, SLC6A10P, C9, SLC25A18, LDHD, NTN1, TREML4, AOC1, TUBBP10, RNASEH1P2, TACSTD2, SMIM9, DPRXP4, PCNAP4, PICALM,
EDEM2, SFTPD, HHIPL1, RFLNA, SLC25A24P2, HSPB7, ODC1, ENTREP1, CCDC116, COBL, SMIM43, PCDHGA10, RPS15P9, ANKRD6, CAB39P1, BATF, SEMA7A, RPN2, PASD1, CIRSR, TMEM40, PLCB2, OR10A6, EEF1A1P27, NF1P8,
MEIG1, ACACB, DNAH7, SLC7A8, BICDL2, SLC35E1, RASGEF1C, CXADRP3, MED12L, PHKG2, SEMA5A, SMYD2, GRB7, CSGALNACT1, SELPLG, ZIC4, TRIM17, SERPINB12, CTAGE4, HEXIM1, WASF5P, GRHL2, RFPL3, ARHGAP31, ESRP1,
ZNF418, RPL17P43, RPS3AP40, MYL7, ITGAM, SLC25A15P5, PHYHD1, PPP2R5E, LYN, CTSLP2, CLN3, RPL37P3, RCOR2, ANKRD35, CHSY3, FAM106C, BNIP3, LMOD2, GRAMD1C, SLC25A16, RRM2, FICD, ALPK3, ZFP42, BTNL8,
CRACDL, CFAP45, LILRB3, CDC42EP5, TEX11, RFPL4AL1, CHMP4BP1, HMGN1P3, AEBP2, HCLS1, SMN2, RPS6P8, BMS1P21, MAMDC2, SLC7A7, COLEC11, SLC2A14, MYOD1, SLC5A11, NHSL1, S100P, CCNE1, MYO1E, SLC30A5, PDCD1LG2,
RPS4Y1, ACKR2, TMPRSS12, STK31, ACER2, UBA52P5, STX11, NHS, FAM91A3P, ZNF101P1, SPINT2, CNTNAP2, DRC11, SGPP1, PCSK4, RNF111, ZNF879, TESK2, MGAT4EP, ERLIN1, BAK1P1, MYO1H, PIK3CB, TRPV3, OR2A3P,
KLK8, GAB2, TPRXL, ICA1L, P2RX7, GSE1, LAMC1, PPFIBP2, PLTP, LY6D, OVOL1, SPATA31F3, CYCSP41, LHB, TXNP6, DLX4, DNAI1, TINAGL1, CALHM3, CELA3A, BORCS5, SACK1F, HSD11B2, ERVFRD-3, PPFIBP1,
LDC1P, FHDC1, TP53TG3B, OR7E10P, FAM163B, ETV7, IGLV1-41, DNAJB9, AMPD3, NPC1L1, ZFR2, RPL23AP90, GRK5, TC2N, CNGB1, RPL4P4, TMEM254, LAD1, TMEM154, ABTB2, ACKR3, CLEC9A, LIN28A, IGSF5, ABCA4,
ZNF552, TCHH, DIP2B, IGHV3-43, TSSK6, KLF11, EFHD1, BCO1, CYP4F30P, LVRN, GRIK4, NPIPB7, MUC15, KRT33B, KIAA1614, USP50, TAF9P3, BRAFP1, LHFPL3, PTPN21, CREB3L3, IMPG1, GAPDHP52, PLAAT5, CNTN4,
RPL9P7, KLK6, NAP1L4P1, RSAD2, PDIA6, PHF21B, FYB1, SIN3B, CPZ, DNM1P17, DPY19L2P3, PANX3, ZFP2, NET1, STIMATE, CLDN6, KLK7, RASL11B, ZNF705G, TMEM125, ZNF114, ZNF704, GATA2, GPC4, ZNF702P,
GALNT2, SSXP10, MTM1, TRAV1-2, INAVA, SERPINE1, IRAG1, ARFIP1, HNRNPA1P22, TINCR, HSP90AB6P, ZNF737, GAN, AADACL3, OR2AG2, PCDHA8, STS, SESTD1, OCEL1, CTAGE16P, KRT8P26, LRRC8A, FMO9P, MIP, KRT223P,
PDIA3, ZNF320, APOD, PCDHA6, KLF2P1, PRDM7, CCDC169-SOHLH2, RSPO4, RAB11FIP4, ZNF415, HYAL6P, TREM1, ZFP57, ZDHHC14, IQANK1, BEX4, LDLRAD3, TIMD4, HAS3, RFK, DSCR8, CKMT2, LRP1, ZNF69, TTC39A,
CDH16, DUX4L50, ANKRD33, PRR15, FOXB1, UGP2, ASPNAT, TMIGD2, PTN, FGL1, FRG1DP, APOC1, DDX43, PTCRA, NBEAP3, HTR2C, SLC13A4, DOP1B, RHOU, MTCYBP21, VWF, HSD3BP5, TPTEP1, MROH5, SCARA3,
MICG, ALPP, GATA6, SORT1, GAL3ST1, LRRC1, VTN, SYCP2L, EFNA1, CLDN7, MAGEA8, CROCCP5, GPR19, SLC7A5, CES1, RAI14, ARID3A, UGT3A1, SLC5A5, NAV1, OR8A2P, FAM238B, KISS1, HILPDA, PLXND1,
TRIM26BP, FRMPD1, ACTR6, DBH, SLC4A8, CSH2, SLC34A2, RHOQP3, GIP, COX5BP6, ZNF165, IL1RAP, H3P6, VGLL1, ADAP2, ANKRD2, FBN3, HSF5, USP32P3, TMC3, UBE2Q2, NID1, EEF1DP1, GJB7, MKRN4P,
CCDC8, GBP1, RASSF2, KRT8P50, TULP1, CSAG2, FANK1, ZNF98, HAUS8, RPIA, SSX4B, GRAMD4P8, MDFI, PPARD, FDX1, FGD6, WNT7A, TDH, KLHDC7A, FOXH1, KRT8, DSCR4, ATP1A1, FZD5, USF1,
ING1, DRP2, SHD, POU6F2, PRSS29P, PFKFB4, CLIC3, DLX6, NT5DC4, WEE1, KRT17, ATP11A, CTAGE15, TNFAIP8, ARMS2, AFAP1, MUSTN1, DENND1C, PRELID2P1
